# Ehlers-Danlos syndrome arthrochalasia type 2

Organism: Homo sapiens
Source: Alliance of Genome Resources disease annotations
Evidence codes: IAGP association of genotype and phenotype

An Ehlers-Danlos syndrome that has material basis in heterozygous mutation in the COL1A2 gene on chromosome 7q21.

Associated genes (1):
- COL1A2 (collagen type I alpha 2 chain): implicated, IAGP

Identifier: DOID:0080728
Synonyms: EDS7B; EDSARTH2; EDS VIIB; Ehlers-Danlos syndrome type VIIB, autosomal dominant
Parent terms: is a autosomal dominant disease; is a Ehlers-Danlos Syndrome Type 7
